# felodipine

Organism: Homo sapiens
Source: DSigDB
Evidence: ChEMBL activity

Targets (2):
- GMNN (geminin DNA replication inhibitor): Potency 11220.2 nM
- MAPT (microtubule associated protein tau): Potency 14125.4 nM
